# MEF2B

Organism: Homo sapiens
Source: miEAA, TransmiR Transcription factors precursor

microRNAs (104):
hsa-mir-938 hsa-mir-5187 hsa-mir-3614 hsa-mir-5571 hsa-mir-4513 hsa-mir-4640 hsa-mir-670 hsa-mir-3117 hsa-mir-4748 hsa-mir-5196 hsa-mir-6880 hsa-mir-3925 hsa-mir-2355 hsa-mir-604 hsa-mir-711 hsa-mir-6860 hsa-mir-5188 hsa-mir-3648-2 hsa-mir-605 hsa-mir-200c hsa-mir-3175 hsa-mir-486-2 hsa-mir-548l hsa-mir-6814 hsa-mir-1260b
hsa-mir-10396a hsa-mir-4538 hsa-mir-638 hsa-mir-1304 hsa-mir-339 hsa-mir-6853 hsa-mir-4796 hsa-mir-6835 hsa-mir-10a hsa-mir-4729 hsa-mir-6793 hsa-mir-6124 hsa-mir-3650 hsa-mir-6751 hsa-mir-1255b-2 hsa-mir-620 hsa-mir-3161 hsa-mir-548ah hsa-mir-629 hsa-mir-5193 hsa-mir-2278 hsa-mir-1284 hsa-mir-548aq hsa-mir-5702 hsa-mir-6843
hsa-mir-8085 hsa-mir-4425 hsa-mir-619 hsa-mir-6878 hsa-mir-4507 hsa-mir-1257 hsa-mir-8072 hsa-mir-621 hsa-mir-7160 hsa-mir-422a hsa-mir-486-1 hsa-mir-4708 hsa-mir-6131 hsa-mir-4457 hsa-mir-4760 hsa-mir-4450 hsa-mir-8064 hsa-mir-3934 hsa-mir-4506 hsa-mir-7845 hsa-mir-548aw hsa-mir-4539 hsa-mir-580 hsa-mir-6889 hsa-mir-3666
hsa-mir-10b hsa-mir-550a-1 hsa-mir-4740 hsa-mir-7844 hsa-mir-548h-2 hsa-mir-6513 hsa-mir-4537 hsa-mir-5572 hsa-mir-6768 hsa-mir-3115 hsa-mir-615 hsa-mir-6887 hsa-mir-129-1 hsa-mir-568 hsa-mir-141 hsa-mir-3183 hsa-mir-1302-5 hsa-mir-216a hsa-mir-6730 hsa-mir-4503 hsa-mir-548e hsa-mir-584 hsa-mir-4492 hsa-mir-107 hsa-mir-4511
hsa-mir-6827 hsa-mir-661 hsa-mir-3119-2 hsa-mir-6738
